# MP_ABNORMAL_PROSTATE_GLAND_WEIGHT

Organism: Mus musculus
Source: MSigDB 2026.2.Mm, Mammalian Phenotype Ontology

anomaly in the average weight of the gland in males that secretes part of the seminiferous fluid

Members (19):
Lhcgr, Cdkn1a, Fgfr2, Plag1, Cyp19a1, Ar, Ghr, Nog, Ube3a, Akap12, Ahr, Hsd17b3, Eaf2, Upk1a, Prl, Kiss1r, Prlr, Scrib, Psap

Exact source: MP:0004960
